anastral spindle assembly
Canis lupus familiaris, Gene Ontology annotations

The aggregation, arrangement and bonding together of a set of components to form the spindle, the array of microtubules and associated molecules that serves to move duplicated chromosomes apart, in the absence of centrosomes. Formation is initiated by the nucleation of microtubules (MTs) in the vicinity of condensed chromatin. MTs then attach to and congress around the chromatin due to activity of microtubule motors. A bipolar spindle is formed by focusing of the terminal ends of the MT array into spindle poles by molecular motors and cross-linking proteins.

Identifier: GO:0055048
Parent terms: is a spindle assembly
Aspect: biological process
Evidence codes: IEA electronic annotation

Genes annotated directly (1):
- NUMA1 (nuclear mitotic apparatus protein 1): involved in, IEA
